Organism: Schizosaccharomyces pombe
Source: PomBase single-locus phenotype annotations

Genes whose perturbation gives this phenotype (2):
- alg6 (glucosyltransferase Alg6): alg6delta (deletion, Chromatography) PMID:9813085
- ynd1 (apyrase): ynd1delta (deletion, Substance quantification) PMID:12686557

Phenotype: increased Man8GlcNAc level
A cell phenotype observed in the vegetative growth phase of the life cycle in which the amount of Man8GlcNAc2 measured in a cell is higher than normal. Man8GlcNAc2 is any N-glycan that consists of a branched ten-membered mannooligosaccharide containing eight D-mannosyl residues and two N-acetylglucosamine residues.
Identifier: FYPO:0001213
Synonyms: increased cellular Man8GlcNAc level; increased Man8GlcNAc level during vegetative growth; increased Man8GlcNAc2 level
Parent terms: is a increased polysaccharide level during vegetative growth
